Organism: Homo sapiens
Source: Alliance of Genome Resources disease annotations
Evidence codes: IAGP association of genotype and phenotype

Associated genes (1):
- IFT43 (intraflagellar transport 43): implicated, IAGP

Disease: cranioectodermal dysplasia 3
A cranioectodermal dysplasia that has material basis in homozygous mutation in the IFT43 gene on chromosome 14q24.
Identifier: DOID:0080805
Synonyms: CED3
Parent terms: is a cranioectodermal dysplasia
